# early embryonic cell

Organism: Danio rerio
Source: ZFIN single-gene phenotypes, by affected structure or process
Aspect: zebrafish anatomy

An embryonic cell that is formed before the germ layers have been formed.

Genes whose perturbation gives this phenotype (3):
- ipo8 (importin 8): (BMP signaling pathway decreased process quality) ipo8<idv8/idv8> (TU) ZDB-PUB-210520-9; (cytoplasm mislocalised) ipo8<idv8/idv8> (TU) ZDB-PUB-210520-9
- mid1ip1l (MID1 interacting protein 1, like): (cortical granule mislocalised) mid1ip1l<t9792/+>; mid1ip1l<uw39/+> ZDB-PUB-160312-8; (morphology) mid1ip1l<t9792/t9792> ZDB-PUB-160312-8; (cellular adhesivity) mid1ip1l<t9792/t9792> ZDB-PUB-160312-8; 2 more
- vtg2 (vitellogenin 2): (cell division decreased process quality) vtg2<inr103/inr103> ZDB-PUB-231102-9

Further genes annotated to more specific terms (8):
cdk5rap3 ncapg depdc1b dun hs2st1a mib1 cftr cthrc1a

Identifier: ZFA:0009002
Synonyms: early embryonic cells
Parent terms: is a embryonic cell
Child terms with annotated genes: blastoderm cell (4); gastrula cell (4)
